immediate
Homo sapiens, Harmonizome dataset GeneRIF Biological Term Annotations

Set type: biological term
Association: gene-biological term associations from literature-supported statements describing functions of genes
Measurement: association by literature curation

Genes (139):
NOTCH1 SLC6A4 IL1B CREB1 IFRD1 ADRB2 VRK1 KLRC1 MAPK1 GNA13 GBA1 GJA1 TRD KDR NEUROD1 CDKN2A IQGAP1 TERF1 BCL2L1 RFX1 LGALS3 CR1 TAL1 BMP2 IL18
F10 ABCC8 TERT MC1R ROCK1 IGF1 CCL3 ARL2BP SYK MAPK3 MAP2K4 CXCL12 GAL GH1 PARP1 CATSPER1 H2AX PTK2 PAX5 KISS1R NPPB HGF ANGPT2 MRTFA MAPK14
TERF2 AFF2 NF1 PRKAA2 MAP3K1 PTEN ID2 PDGFRB JUN BCL2 GCG USP7 TRG DHCR7 CDC42 SYP PEA15 CFH ANGPT1 YWHAE FOSB NFE2L2 IER5 IFNG TPMT
EGR2 MT1F ABCB1 VEGFA IRF5 GNA12 CHIT1 OPRM1 PRKACA TUBB3 GFI1 CCL2 BDNF INHBA CXCR1 IL2RA IL6 HDAC2 FUS MIR200A CRH NFKB1 PTK2B CYP7A1 CRP
KDM1A IL11 EPO NOTCH3 TNNT2 CALR FOS CRHR1 CUX1 MBL2 GDF15 TNF ASXL1 ACTB SRF STAT3 BAX EGR1 PRKAA1 KLRD1 UQCC1 NFKBIA RAC1 PF4 MCL1
HDAC3 INSR LOC100128356 FPR1 COMT TNNI3 FCGR3B IFNL3 IER3 TLR4 TNFSF10 IRS1 FGF1 TP53
